collagen type III trimer
Canis lupus familiaris, Gene Ontology annotations

A collagen homotrimer of alpha1(III) chains; type III collagen triple helices associate to form fibrils.

Identifier: GO:0005586
Parent terms: is a fibrillar collagen trimer
Aspect: cellular component
Evidence codes: IBA biological aspect of ancestor; IEA electronic annotation

Genes annotated directly (1):
- COL3A1 (collagen type III alpha 1 chain): part of, IBA; IEA
